# PMC9528698-NIHMS1835045-supplement-Supp Table 12 11.xlsx-TTN control-Gene TTN

Organism: Homo sapiens
Source: Enrichr library Rummagene kinases
Set type: gene sets mined from supplementary tables of open-access papers
Resource: https://rummagene.com/

Genes (490):
ABAT, ABCB11, ABCC8, ABCG2, ABTB2, ACADL, ACE2, ACOT9, ACSL4, ACSS3, ACTA1, ADAM18, ADAM2, ADAM22, ADAM28, ADCY10, ADGRF4, ADGRL3, ADI1, AK3, AKTIP, ALDH1A2, ALDOB, AMPD3, AMPH,
ANKRA2, ANKRD45, ANTXR1, ANTXR2, APBB2, APPL2, AQP9, ARHGAP24, ARHGAP26, ARMC8, ARSJ, ATAD2, ATCAY, ATOSA, ATP10D, ATP13A3, ATP1A4, ATP1B4, ATP2C1, ATRNL1, AZIN1, B3GALNT2, B3GALT5, BACH1, BACH2,
BAIAP2, BBX, BCL2, BEND6, BEX1, BEX2, BICC1, BICD1, BMAL2, BMPR1A, BMPR1B, BRINP2, BRSK1, BTBD8, C5AR1, CA8, CACNA1B, CALD1, CARMIL1, CBFB, CC2D2A, CCDC6, CCDC63, CCDC93, CD226,
CDC37L1, CDC50A, CDKL5, CEP152, CFAP58, CFAP61, CFAP70, CHD2, CHIC2, CHODL, CHRNE, CHST3, CIP2A, CKAP2, CLEC16A, CLEC2D, CNGB1, COL12A1, COL23A1, COL28A1, COMMD1, COTL1, CPED1, CPNE8, CREB5,
CRIM1, CRYZ, CSGALNACT2, CTNND2, CTTNBP2, CYLD, CYP3A5, DAAM2, DCBLD2, DDR2, DDX60, DHRS3, DIXDC1, DLG1, DLGAP1, DNAAF11, DOCK5, DPYSL2, DPYSL3, DTHD1, DYNC1I1, DZIP3, ECHDC3, EDA2R, EDNRA,
EEF1A1, EEF1A1P5, EFCAB3, EFR3A, EGLN3, ELOVL6, ENAH, EPB41L4B, EPHA7, ERICH3, ETV1, EVA1C, EVI5, EXOC6, FAM161A, FAM227B, FAM47E, FAM47E-STBD1, FARP1, FAT4, FBXO3, FBXO42, FEZ2, FGD4, FKBP5,
FLNB, FMN1, FMO4, FNDC3B, FOXO1, FOXO3, FRMPD4, GLIPR1L2, GLRB, GOLGA7B, GPCPD1, GPHN, GPR137C, GPR173, GREB1L, GRIA4, GRK3, GXYLT1, HBA1, HBA2, HBB, HBD, HEG1, HEPH, HIPK2,
HMGN5, HRH4, HSPG2, HSPH1, HYAL4, IAPP, IGF1R, IGFBP2, IGSF11, IL12RB2, IL1R1, IL31RA, IL7, ILDR2, IMPA1, INPP4B, INPP5F, INTS2, IPCEF1, IPO11, IPO5, IQUB, IRF6, ITPR1, ITPR2,
ITSN1, JAK2, KANSL1L, KATNAL2, KATNIP, KCNAB2, KCNG2, KCNJ16, KCNMB1, KCNMB2, KCNMB4, KDSR, KIAA1614, KIFAP3, KLHL25, KLHL3, KLHL36, KLHL4, KLRD1, KRABD3, LDLRAD4, LEPR, LHFPL1, LIN7A, LMO7,
LMOD1, LPCAT2, LPIN1, LRP2BP, LRRC1, LTBP1, LYAR, MADD, MAP2, MAP3K7CL, MATN2, MBNL1, MBNL3, MBOAT2, MED12L, MED14, MEDAG, METTL6, MFAP3, MICAL2, MKLN1, MLF1, MMP2, MRAP2, MRTFB,
MSH4, MSS51, MTM1, MTMR14, MTUS1, MUC13, MXD4, MYL4, MYLK, MYO18B, NAAA, NAV2, NCKIPSD, NEB, NEDD4L, NETO1, NEURL1B, NFASC, NFATC2, NFE2L1, NNMT, NOVA1, NPAS3, NPNT, NPPA,
NPPB, NSG2, NUP210L, NXPE3, OGDHL, OSBPL1A, OSBPL6, PAFAH2, PAK1, PAK2, PALLD, PALM2AKAP2, PARP8, PARVA, PCDH9, PCNT, PCNX2, PCSK5, PDCD4, PDE3B, PDE7A, PDE8B, PDLIM1, PDZD2, PEBP4,
PFKFB1, PGM3, PHF21B, PHF3, PHYHD1, PITX2, PIWIL4, PKD2, PKP1, PLCE1, POGLUT1, POPDC2, PPEF1, PPM1B, PPM1E, PPP2CB, PPP2R2B, PRCP, PRDM8, PREP, PREX2, PRICKLE2, PRIMPOL, PRKCH, PRKD1,
PRMT8, PROM2, PROS1, PRUNE2, PSMD8, PTCHD1, PTGER3, PTGFR, PTH1R, PTPN1, PTPN13, PTPN14, PTPN3, PWWP3B, PXYLP1, RAD51AP1, RANBP10, RANBP17, RASAL2, RBL2, RBPMS, RERGL, RIMOC1, RMDN2, RND3,
RNF115, RNF146, RNF217, ROPN1L, RORA, RPGR, RPS6KA2, RRAS2, RTTN, RUNDC3B, SCGB3A2, SELL, SELP, SEMA3E, SGCE, SH3BGR, SH3RF1, SH3RF3, SHC4, SHQ1, SLAIN2, SLC16A12, SLC16A9, SLC1A3, SLC25A21,
SLC25A48, SLC28A2, SLC44A1, SLC48A1, SLC66A2, SLC6A12, SLC6A13, SLC6A6, SLC7A8, SLCO1B1, SLCO1B3, SLCO1B7, SLCO1C1, SLITRK4, SLX4IP, SMAD4, SMAD6, SMC5, SMC6, SMOC2, SNAP47, SNCA, SORT1, SOS2, SPAM1,
SPATA6L, SPDYA, SPEF2, SPINK1, SPOCK1, SPRED1, SRARP, SRCIN1, SRGAP3, STAT4, STX6, SVIL, SYNE2, SYT11, SYTL2, TAB3, TANC2, TASP1, TBC1D1, TBPL1, TECTA, TENM3, TFEC, TG, TMEM236,
TMEM63C, TMEM71, TMPRSS7, TMTC1, TPM3, TRIM59, TRPC1, TSC22D2, TSPYL2, TTC39C, TTC8, TTLL7, TWSG1, TXK, TXNRD1, UACA, UBE3A, UBR4, UCP1, UGGT2, ULK1, UNC5D, UNC80, UPP1, URB1,
USP25, USP53, UST, VCL, VGLL2, VPS41, VSTM2L, VWA5B1, WASF3, WASL, WDPCP, WDR41, WFS1, WNT9A, WRN, XPR1, YAF2, YBX3, YLPM1, YWHAG, ZBBX, ZBTB16, ZC2HC1A, ZDHHC14, ZMAT1,
ZNF106, ZNF117, ZNF189, ZNF490, ZNF595, ZNF708, ZNF716, ZNF718, ZNF726, ZNF728, ZNF732, ZNF827, ZNF90, ZRANB1, ZSWIM6

Study: PMC9528698
